# transient neonatal diabetes mellitus

Organism: Mus musculus
Source: Rat Genome Database disease ontology annotations
Evidence codes: IAGP association of genotype and phenotype; ISO sequence orthology

A neonatal diabetes that is characterized by hyperglycemia during the neonatal period that remits during infancy but recurs in later life in most patients.

Genes annotated directly (7):
- Abcc8 (ATP-binding cassette, sub-family C member 8): IAGP from MouseDO; ISO from ClinVar PMID:10194514; ISO from ClinVar PMID:10338089
- Gck (glucokinase): ISO from ClinVar PMID:10447526
- Ins1 (insulin I): ISO from ClinVar PMID:11921414
- Ins2 (insulin II): ISO from ClinVar PMID:11921414
- Kcnj11 (potassium inwardly rectifying channel, subfamily J, member 11): ISO from ClinVar PMID:12524280
- Th (tyrosine hydroxylase): ISO from ClinVar PMID:25741868
- Zfp57 (zinc finger protein 57): ISO from ClinVar PMID:18414213

Further genes annotated to more specific terms (2):
Plagl1, Hymai

Identifier: DOID:0060334
Synonyms: DMTN; TNDM; TRANSITORY NEONATAL DIABETES MELLITUS
Parent terms: is a neonatal diabetes mellitus
Child terms with annotated genes: transient neonatal diabetes mellitus 3 (1); transient neonatal diabetes mellitus 1 (3); transient neonatal diabetes mellitus 2 (1)
